Organism: Homo sapiens
Source: Enrichr library Rare Diseases AutoRIF ARCHS4 Predictions
Set type: genes associated with a disease
Resource: https://amp.pharm.mssm.edu/geneshot/

Genes (200):
LILRA3, RIN3, LITAF, PLBD1, NOD2, CSF2RB, CD68, IL6R, STXBP2, SLAMF7, APOL3, CLEC4E, NINJ1, SBNO2, TRIM25, AMPD3, RASSF5, PIK3AP1, IRF1, CDC42SE1, ADA2, TLR4, MAN2B1, IL17RA, HRH2,
GMIP, SQOR, P2RY13, HK3, PTPN6, TNIP1, TNFAIP8, TYMP, LCP1, CEACAM3, THEMIS2, NFKB1, VAV1, CYBB, DHX58, NFAM1, PARP12, WAS, SELPLG, VASP, CD53, TLR2, SIRPB1, SIGLEC14, ABTB1,
STX11, WIPF1, ARHGAP9, ARAP1, HCLS1, EVI2B, LCP2, APOBR, SIGLEC5, HLA-A, GBP2, CASP4, TNFRSF1B, MX2, OSCAR, PRKCD, RNF149, SLC15A3, SIGLEC1, CYTH4, C3AR1, EFHD2, LILRB3, ARRB2, MYO1G,
CYTH1, ARHGAP25, BCL3, NCF1B, EHD1, LILRA2, CCDC88B, SMAP2, ITGAX, IRF9, LAPTM5, RNF19B, SLC11A1, MYD88, FCGR2C, VSIR, LILRB1, MYO1F, NCF4, PIK3R5, NCF2, PLEKHO2, STAT6, NLRC5, ARHGAP30,
FCGRT, SECTM1, NCF1C, HCK, PLEKHO1, SOD2, SIGLEC9, ARHGAP45, CCR5, AQP9, SPI1, AOAH, DOCK2, DDX60L, IFNGR2, HELZ2, TYROBP, IGSF6, HLA-E, LRRC25, LILRA6, TCIRG1, ADORA2A, PARP14, FCGR3A,
UNC93B1, PTAFR, MYO9B, TRIM22, FPR2, EHBP1L1, SLC43A2, CEBPB, ISG20, C5AR1, CD274, CTSS, ACSL1, EMILIN2, CCR1, ICAM1, APOBEC3A, SIRPB2, CD4, RHOG, RELB, GPR132, ARHGAP27, LGALS9, FCER1G,
TRAF1, MPEG1, ELF4, LILRA1, LYN, RASGRP4, IRF5, PLCB2, LILRA5, GPSM3, NPL, TNFAIP2, IL10RA, RPS6KA1, CD300LB, TAP1, LILRB2, TLR1, ADGRE5, IFI30, ADGRE2, FGR, LILRB4, GPR84, DPEP2,
NADK, CASP5, PIK3CD, CLEC7A, NCF1, TLR8, HLA-C, ADAM8, NFKB2, ZC3H12A, ALOX5, AP5B1, LSP1, MGAT1, AKNA, PPP1R18, HLA-B, CORO1A, TBXAS1, FMNL1, PILRA, PSTPIP1, TNFRSF14, FPR1, MOB3A

Gene set: Periodic fever aphthous stomatitis pharyngitis and adenitis
